# RPL15A

Organism: Saccharomyces cerevisiae
Source: YeastEnrichr library PPI Hubs BioGRID 2018
Set type: interaction partners of the named gene

Genes (57):
- DSN1 (MIND complex subunit DSN1)
- UBP3 (mRNA-binding ubiquitin-specific protease UBP3)
- TMA108 (Tma108p)
- RPL2A (60S ribosomal protein uL2 RPL2A)
- MRT4 (ribosome assembly factor MRT4)
- CDC28 (cyclin-dependent serine/threonine-protein kinase CDC28)
- SPB4 (ATP-dependent RNA helicase SPB4)
- RPN11 (proteasome regulatory particle lid subunit RPN11)
- RKR1 (ubiquitin-protein ligase RKR1)
- MAK21 (RNA-binding ribosome biosynthesis protein MAK21)
- VID30 (glucose-induced degradation complex subunit VID30)
- RPB3 (DNA-directed RNA polymerase II core subunit RPB3)
- PWP2 (snoRNA-binding rRNA-processing protein PWP2)
- NOG2 (putative GTPase NOG2)
- RVB1 (RuvB family ATP-dependent DNA helicase pontin)
- OTU1 (ubiquitin-specific protease OTU1)
- RAI1 (decapping nuclease)
- DBP8 (ATP-dependent RNA helicase DBP8)
- TMA46 (translation machinery-associated protein TMA46)
- RPA135 (DNA-directed RNA polymerase I core subunit RPA135)
- IXR1 (DNA-binding transcription repressor IXR1)
- SSB2 (Hsp70 family ATPase SSB2)
- RPL16A (60S ribosomal protein uL13 RPL16A)
- SMT3 (SUMO family protein SMT3)
- ORC1 (origin recognition complex subunit 1)
- NOC2 (mRNA-binding ribosome synthesis protein NOC2)
- GIS2 (mRNA-binding translational activator GIS2)
- HHF1 (histone H4)
- TIF6 (translation initiation factor 6)
- RPT5 (proteasome regulatory particle base subunit RPT5)
- TOM1 (E3 ubiquitin-protein ligase TOM1)
- NOC4 (ribosome biosynthesis protein NOC4)
- FIN1 (Fin1p)
- BRE5 (Bre5p)
- RPN1 (proteasome regulatory particle base subunit RPN1)
- RLP7 (Rlp7p)
- ECM29 (Ecm29p)
- RVB2 (RuvB family ATP-dependent DNA helicase reptin)
- NUP84 (Nup84p)
- NAF1 (RNA-binding snoRNP assembly protein)
- CRM1 (exportin CRM1)
- NOP12 (rRNA-processing protein NOP12)
- RPF2 (rRNA-binding ribosome biosynthesis protein RPF2)
- BRX1 (ribosome biogenesis protein BRX1)
- KAP95 (karyopherin beta)
- NAS6 (Nas6p)
- DHH1 (DExD/H-box ATP-dependent RNA helicase DHH1)
- RRP15 (rRNA-processing protein RRP15)
- RRP5 (Rrp5p)
- PUF3 (mRNA-binding protein PUF3)
- SRO9 (Sro9p)
- RQC1 (Rqc1p)
- SCP160 (Scp160p)
- SNL1 (Snl1p)
- VID24 (glucose-induced degradation complex subunit VID24)
- MMS22 (Mms22p)
- VAM6 (Vam6p)
